Organism: Bos taurus
Source: Gene Ontology annotations
Aspect: biological process
Evidence codes: IBA biological aspect of ancestor

Genes annotated directly (1):
- IL27 (interleukin 27): involved in, IBA

Further genes annotated to more specific terms (3):
- ANXA1 (annexin A1)
- ASCL2 (achaete-scute family bHLH transcription factor 2)
- SOCS5 (suppressor of cytokine signaling 5)

GO term: regulation of T-helper 1 cell differentiation
Any process that modulates the frequency, rate or extent of T-helper 1 cell differentiation.
Identifier: GO:0045625
Parent terms: is a regulation of immune effector process; is a regulation of T-helper 1 type immune response; is a regulation of T-helper cell differentiation
Regulates: regulates T-helper 1 cell differentiation
Child terms with annotated genes: negative regulation of T-helper 1 cell differentiation (1); positive regulation of T-helper 1 cell differentiation (2)
